Gene set: Congenital torticollis
Species: Homo sapiens
Database: Enrichr library Rare Diseases AutoRIF Gene Lists
Set type: genes associated with a disease
Resource: https://amp.pharm.mssm.edu/geneshot/

Genes (14):
COL6A2, ELN, RHO, DPT, CHD3, ASPN, C3, CFP, CAST, COL1A1, ADM, HP, AFP, PTS
